GOBP_LACTONE_METABOLIC_PROCESS
Mus musculus, MSigDB 2026.2.Mm, GO biological process

lactone metabolic process

Exact source: GO:1901334

Members (15):
Pon2 Akr1a1 Selenon Rgn Clstn3 Slc23a2 Gulo Gclc Pon1 Atp1a2 Pon3 Atp1a3 Ero1a Gsto1 Gsto2
